Organism: Mus musculus
Source: miEAA, miRTarBase mature

microRNAs (2):
- mmu-miR-3961
- mmu-miR-1188-5p

microRNA set: Rtkn2
